interleukin-15 receptor binding (GO:0016170)
Rattus norvegicus, miEAA, GO Annotations indirect mature

microRNAs (1):
- rno-miR-542-3p
